# Zfp217 (zinc finger protein 217)

Organism: Mus musculus
Source: TransmiR v3, ChIP-seq

Level 1: binding at a predicted promoter (40):
- mmu-mir-12185
- mmu-mir-12191
- mmu-mir-12192
- mmu-mir-12197
- mmu-mir-12202
- mmu-mir-138-2
- mmu-mir-17
- mmu-mir-185
- mmu-mir-1893
- mmu-mir-18a
- mmu-mir-1933
- mmu-mir-1934
- mmu-mir-1945
- mmu-mir-19a
- mmu-mir-19b-1
- mmu-mir-20a
- mmu-mir-21a
- mmu-mir-26a-2
- mmu-mir-484
- mmu-mir-5104b
- mmu-mir-5113
- mmu-mir-5119
- mmu-mir-5136
- mmu-mir-546
- mmu-mir-5615-1
- mmu-mir-5627
- mmu-mir-6402
- mmu-mir-6899
- mmu-mir-6921
- mmu-mir-6922
- mmu-mir-6926
- mmu-mir-6930
- mmu-mir-6958
- mmu-mir-7085
- mmu-mir-7655
- mmu-mir-7658
- mmu-mir-804
- mmu-mir-8091
- mmu-mir-8107
- mmu-mir-92a-1

Level 2: binding at a promoter supported by high-throughput data (141):
mmu-mir-6935 mmu-mir-335 mmu-mir-5134 mmu-mir-103-2 mmu-mir-1982 mmu-mir-6925 mmu-mir-7226 mmu-mir-6986 mmu-mir-324 mmu-mir-7083 mmu-mir-6996 mmu-mir-5114 mmu-mir-7648 mmu-mir-5122 mmu-mir-6900 mmu-mir-7046 mmu-mir-5121 mmu-mir-7064 mmu-mir-7030 mmu-mir-6945 mmu-mir-6898 mmu-mir-3076 mmu-mir-5133 mmu-mir-1843b mmu-mir-9769
mmu-mir-7036a mmu-mir-7652 mmu-mir-1949 mmu-mir-1943 mmu-mir-7a-1 mmu-mir-5128 mmu-mir-7033 mmu-mir-3066 mmu-mir-5106 mmu-mir-291b mmu-mir-6374 mmu-mir-7071 mmu-mir-191 mmu-mir-7081 mmu-mir-3112 mmu-mir-1963 mmu-mir-7008 mmu-mir-3084-1 mmu-mir-1291 mmu-mir-6937 mmu-mir-24-2 mmu-mir-3084-2 mmu-mir-6769b mmu-mir-7006 mmu-mir-1931
mmu-mir-6920 mmu-mir-692-3 mmu-mir-8093 mmu-mir-7036b mmu-mir-664 mmu-mir-320 mmu-mir-3535 mmu-mir-7662 mmu-mir-6928 mmu-mir-692-2 mmu-mir-423 mmu-mir-1957a mmu-mir-5618 mmu-mir-6954 mmu-mir-294 mmu-mir-677 mmu-mir-291a mmu-mir-1960 mmu-mir-7042 mmu-mir-7015 mmu-mir-6959 mmu-mir-7670 mmu-mir-3064 mmu-mir-7034 mmu-mir-7079
mmu-mir-6953 mmu-mir-7068 mmu-mir-1929 mmu-mir-7661 mmu-mir-1942 mmu-mir-1938 mmu-mir-7026 mmu-mir-6407 mmu-mir-7003 mmu-mir-3091 mmu-mir-101b mmu-mir-107 mmu-mir-6910 mmu-mir-7674 mmu-mir-7238 mmu-mir-23a mmu-mir-6997 mmu-mir-5131 mmu-mir-3094 mmu-mir-6979 mmu-mir-7119 mmu-mir-3474 mmu-mir-3077 mmu-mir-7063 mmu-mir-6960
mmu-mir-295 mmu-mir-7082 mmu-mir-7039 mmu-mir-7650 mmu-mir-3082 mmu-mir-704 mmu-mir-207 mmu-mir-7647 mmu-mir-7654 mmu-mir-27a mmu-mir-6931 mmu-mir-7237 mmu-mir-706 mmu-mir-7074 mmu-mir-3061 mmu-mir-5625 mmu-mir-1950 mmu-mir-877 mmu-mir-6965 mmu-mir-6901 mmu-mir-7090 mmu-mir-6908 mmu-mir-6962 mmu-mir-1967 mmu-mir-3473e
mmu-mir-425 mmu-mir-1894 mmu-mir-151 mmu-mir-6951 mmu-mir-292a mmu-mir-6952 mmu-mir-290a mmu-mir-6934 mmu-mir-3058 mmu-mir-7116 mmu-mir-491 mmu-mir-744 mmu-mir-1892 mmu-mir-8114 mmu-mir-7069 mmu-mir-293
